Organism: Danio rerio
Source: FishEnrichr library Phenotype GeneRIF Predicted zscore
Set type: genes predicted for the term from their co-expression with genes already linked to it

Genes (57):
- adcy1a (adenylate cyclase 1a)
- buc (bucky ball)
- casp8 (caspase 8, apoptosis-related cysteine peptidase)
- ccr7 (C-C motif chemokine receptor 7)
- cd164 (CD164 molecule, sialomucin)
- cdk10 (cyclin dependent kinase 10)
- cebp1 (CCAAT/enhancer binding protein (C/EBP) 1)
- cfap298 (cilia and flagella associated protein 298)
- chuk (component of inhibitor of nuclear factor kappa B kinase complex)
- cisha (cytokine inducible SH2 containing protein a)
- cnp (2',3'-cyclic nucleotide 3' phosphodiesterase)
- cxcl11.1 (C-X-C motif chemokine ligand 11, tandem duplicate 1)
- ednraa (endothelin receptor type Aa)
- en1a (engrailed homeobox 1a)
- epha4b (eph receptor A4b)
- fam49a
- fignl1 (fidgetin like 1)
- flii (FLII actin remodeling protein)
- flt3 (fms related receptor tyrosine kinase 3)
- foxo1a (forkhead box O1 a)
- frzb (frizzled related protein)
- fzd3a (frizzled class receptor 3a)
- grhl2b (grainyhead like transcription factor 2b)
- hmox1a (heme oxygenase 1a)
- hs3st1l2 (heparan sulfate (glucosamine) 3-O-sulfotransferase 1-like 2)
- irf8 (interferon regulatory factor 8)
- jam2b (junctional adhesion molecule 2b)
- lyve1b (lymphatic vessel endothelial hyaluronic receptor 1b)
- mef2b (myocyte enhancer factor 2b)
- mid1ip1l (MID1 interacting protein 1, like)
- mstna (myostatin a)
- mtf1 (metal-regulatory transcription factor 1)
- mylipa (myosin regulatory light chain interacting protein a)
- nek8 (NIMA-related kinase 8)
- nocta (nocturnin a)
- npr2 (natriuretic peptide receptor 2)
- nr5a1a (nuclear receptor subfamily 5, group A, member 1a)
- nsmaf (neutral sphingomyelinase (N-SMase) activation associated factor)
- onecut1 (one cut homeobox 1)
- osbpl2b (oxysterol binding protein-like 2b)
- p2rx4a (purinergic receptor P2X, ligand-gated ion channel, 4a)
- pals1a (protein associated with LIN7 1, MAGUK p55 family member a)
- pmaip1 (phorbol-12-myristate-13-acetate-induced protein 1)
- ponzr1 (plac8 onzin related protein 1)
- ppargc1a (peroxisome proliferator-activated receptor gamma, coactivator 1 alpha)
- rap1b (RAP1B, member of RAS oncogene family)
- rxfp2a (relaxin family peptide receptor 2a)
- siah2l (seven in absentia homolog 2 (Drosophila)-like)
- slc25a25a (solute carrier family 25 member 25a)
- slc31a1 (solute carrier family 31 member 1)
- snx5 (sorting nexin 5)
- socs1a (suppressor of cytokine signaling 1a)
- tmem230a (transmembrane protein 230a)
- tpcn2 (two pore segment channel 2)
- trpm7 (transient receptor potential cation channel, subfamily M, member 7)
- tsc2 (TSC complex subunit 2)
- wasb (WASP actin nucleation promoting factor b)

Gene list: tubulin-glutamic acid ligase activity
